Organism: Drosophila melanogaster
Source: FlyBase gene groups

Members (4):
- cav (caravaggio)
- moi (modigliani)
- tea (telomere ends associated)
- ver (verrocchio)

Gene group: Mtv complex (MTV)
Identifier: FBgg0001970
